microRNA set: MDC1
Species: Homo sapiens
Database: miEAA, NPInter precursor

microRNAs (1):
- hsa-mir-30c-1
